positive regulation of inflammatory response (GO:0050729)
Mus musculus, miEAA, GO Annotations mature

microRNAs (4):
mmu-miR-144-3p, mmu-miR-155-5p, mmu-miR-21a-5p, mmu-miR-92a-3p
